Organism: Homo sapiens
Source: Probes & Drugs

Targets (7):
- BRD2 (bromodomain containing 2): biochemical pActivity 7.75
- BRD3 (bromodomain containing 3): biochemical pActivity 7.9
- BRD4 (bromodomain containing 4): biochemical pActivity 7.2
- BRDT (bromodomain testis associated): biochemical pActivity 7.6
- CCL2 (C-C motif chemokine ligand 2): biochemical pActivity 6.7
- CREBBP (CREB binding lysine acetyltransferase): biochemical pActivity 5.6
- EP300 (EP300 lysine acetyltransferase): biochemical pActivity 5.6

Compound: I-BET567
